Organism: Mus musculus
Source: Gene Ontology annotations
Aspect: biological process
Evidence codes: IBA biological aspect of ancestor; IDA direct assay; IEA electronic annotation; IGI genetic interaction; IMP mutant phenotype; ISO sequence orthology

Genes annotated directly (23):
- Dock5 (dedicator of cytokinesis 5): acts upstream of or within, IMP PMID:27505886
- Tph1 (tryptophan hydroxylase 1): acts upstream of or within, IGI with Lrp5 PMID:19041748; IGI with Htr1b PMID:19041748
- Gsk3b (glycogen synthase kinase 3 beta): involved in, ISO
- Slc34a1 (solute carrier family 34 (sodium phosphate), member 1): acts upstream of or within, IMP PMID:9560283
- Herc1 (HECT and RLD domain containing E3 ubiquitin protein ligase family member 1): acts upstream of or within, IMP (occurs in mesenchymal stem cell) PMID:36635269
- Gja1 (gap junction protein, alpha 1): involved in, IMP PMID:25270829
- Htr1b (5-hydroxytryptamine (serotonin) receptor 1B): acts upstream of or within, IGI with Lrp5 PMID:19041748; IGI with Tph1 PMID:19041748 | involved in, IEA
- Notch2 (notch 2): involved in, IEA; ISO
- Lgr4 (leucine-rich repeat-containing G protein-coupled receptor 4): involved in, IMP PMID:19605502
- Spp2 (secreted phosphoprotein 2): involved in, IEA
- Rassf2 (Ras association (RalGDS/AF-6) domain family member 2): acts upstream of or within, IMP PMID:22227519
- Ccdc154 (coiled-coil domain containing 154): acts upstream of or within, IMP PMID:33614666
- Epha2 (Eph receptor A2): involved in, IMP PMID:19299512
- Lrp5 (low density lipoprotein receptor-related protein 5): acts upstream of or within, IMP PMID:11956231; IMP PMID:12817748; IMP PMID:15207752; IGI with Lrp6 PMID:15537447; 5 more | involved in, IEA
- Snx10 (sorting nexin 10): acts upstream of or within, IMP (occurs in cranium) PMID:25811986; IMP (occurs in long bone) PMID:25811986
- Ltbp3 (latent transforming growth factor beta binding protein 3): acts upstream of or within, IMP PMID:11790802
- Wnt16 (WNT family member 16): acts upstream of or within, IMP PMID:22792071
- Efna2 (ephrin A2): involved in, IDA PMID:19299512; IBA
- Mitf (melanogenesis associated transcription factor): acts upstream of or within, IMP PMID:12086670
- Traf6 (TNF receptor-associated factor 6): involved in, IMP PMID:10421844
- P3h4 (prolyl 3-hydroxylase family member 4 (non-enzymatic)): involved in, IMP PMID:23959653; IMP PMID:27119146
- Enpp1 (ectonucleotide pyrophosphatase/phosphodiesterase 1): acts upstream of or within, IMP PMID:10024383 | involved in, IMP (occurs in parietal bone) PMID:9541520; IMP (occurs in humerus) PMID:9541520; IMP (occurs in tibia) PMID:9541520; IMP (occurs in lumbar region of vertebral column) PMID:9541520; 2 more
- Lrp6 (low density lipoprotein receptor-related protein 6): acts upstream of or within, IGI with Lrp5 PMID:15537447 | involved in, IEA

Further genes annotated to more specific terms (32):
- Ctsk (cathepsin K)
- Ctnnb1 (catenin beta 1)
- Ihh (Indian hedgehog)
- Gusb (glucuronidase, beta)
- Cthrc1 (collagen triple helix repeat containing 1)
- Cbl (Cbl proto-oncogene)
- Ncdn (neurochondrin)
- Ptn (pleiotrophin)
- Lrrk1 (leucine-rich repeat kinase 1)
- Tnfsf11 (tumor necrosis factor (ligand) superfamily, member 11)
- Il7 (interleukin 7)
- Tcirg1 (T cell, immune regulator 1, ATPase, H+ transporting, lysosomal V0 protein A3)
- Ext1 (exostosin glycosyltransferase 1)
- Rab7 (RAB7, member RAS oncogene family)
- Gpr55 (G protein-coupled receptor 55)
- Nox4 (NADPH oxidase 4)
- Bbln (bublin coiled coil protein)
- Tpp1 (tripeptidyl peptidase I)
- Gdf5 (growth differentiation factor 5)
- Src (src proto-oncogene, non-receptor tyrosine kinase)
- Rac2 (Rac family small GTPase 2)
- Adrb2 (adrenergic receptor, beta 2)
- Hnf1a (HNF1 homeobox A)
- Ptk2b (PTK2 protein tyrosine kinase 2 beta)
- Prkaca (protein kinase, cAMP dependent, catalytic, alpha)
- Pth1r (parathyroid hormone 1 receptor)
- Rab3d (RAB3D, member RAS oncogene family)
- Tns3 (tensin 3)
- Ctss (cathepsin S)
- Pth (parathyroid hormone)
- Acp5 (acid phosphatase 5, tartrate resistant)
- Rac1 (Rac family small GTPase 1)

GO term: bone remodeling
The continuous turnover of bone matrix and mineral that involves first, an increase in resorption (osteoclastic activity) and later, reactive bone formation (osteoblastic activity). The process of bone remodeling takes place in the adult skeleton at discrete foci. The process ensures the mechanical integrity of the skeleton throughout life and plays an important role in calcium homeostasis. An imbalance in the regulation of bone resorption and bone formation results in many of the metabolic bone diseases, such as osteoporosis.
Identifier: GO:0046849
Synonyms: bone remodelling
Parent terms: is a tissue remodeling
Child terms with annotated genes: ossification involved in bone remodeling (3); bone resorption (33)
